Organism: Xenopus tropicalis
Source: Gene Ontology annotations
Aspect: cellular component
Evidence codes: IEA electronic annotation; ISS sequence or structural similarity

Genes annotated directly (3):
- alkbh5 (alkB homolog 5, RNA demethylase): is active in, ISS
- pspc1 (paraspeckle component 1): located in, IEA
- sfpq (splicing factor proline and glutamine rich): located in, IEA

GO term: paraspeckles
Discrete subnuclear bodies in the interchromatin nucleoplasmic space, often located adjacent to nuclear specks. 10-20 paraspeckles are typically found in human cell nuclei.
Identifier: GO:0042382
Parent terms: is a nuclear ribonucleoprotein granule
